glycogen storage disease IXB
Xenopus tropicalis, Alliance of Genome Resources disease annotations

A glycogen storage disease IX characterized by autosomal recessive inheritance of hepatomegaly, short stature, hypotonia and accumulation of glycogen in both liver and muscle, without clinical symptoms, that has material basis in compound heterozygous mutation in the PHKB gene on chromosome 16q12.

Identifier: DOID:0111041
Synonyms: glycogenosis due to liver and muscle phosphorylase kinase deficiency; glycogenosis of liver and muscle, autosomal recessive; glycogenosis type 9B; glycogenosis type IXb; glycogen storage disease type 9B; glycogen storage disease type IXb
Parent terms: is a glycogen storage disease IX
Evidence codes: IEA electronic annotation

Associated genes (1):
- phkb (phosphorylase kinase, beta): implicated via orthology, IEA based on PHKB (Hsa), Phkb (Mmu)
